Organism: Homo sapiens
Source: DisGeNET, all sources
Class: Disease or Syndrome

Score 0.1 to 0.3 (7):
- ALK (ALK receptor tyrosine kinase)
- RGS13 (regulator of G protein signaling 13)
- TNFAIP6 (TNF alpha induced protein 6)
- ZIC1 (Zic family zinc finger 1)
- DLEU1 (deleted in lymphocytic leukemia 1)
- CHCHD6 (coiled-coil-helix-coiled-coil-helix domain containing 6)
- TTC39C (tetratricopeptide repeat domain 39C)

Score below 0.1, mostly text-mined (3):
- VEGFA (vascular endothelial growth factor A)
- SELE (selectin E)
- VCAM1 (vascular cell adhesion molecule 1)

Disease: Maculopathy with diabetes mellitus
UMLS: C0339471
